Organism: Mus musculus
Source: Enrichr library KOMP2 Mouse Phenotypes 2022
Set type: genes associated with a phenotype
Resource: https://www.mousephenotype.org/

Genes (65):
- Wdr11 (WD repeat domain 11)
- Kdm1a (lysine (K)-specific demethylase 1A)
- Lamp1 (lysosomal-associated membrane protein 1)
- Pdcd6ip (programmed cell death 6 interacting protein)
- Cartpt (CART prepropeptide)
- Slc6a2 (solute carrier family 6 (neurotransmitter transporter, noradrenalin), member 2)
- Eppin (epididymal peptidase inhibitor)
- Rttn (rotatin)
- Tbx20 (T-box 20)
- Dnmbp (dynamin binding protein)
- Dagla (diacylglycerol lipase, alpha)
- Abhd17c (abhydrolase domain containing 17C)
- Lmod3 (leiomodin 3 (fetal))
- Gp2 (glycoprotein 2 zymogen granule membrane)
- Prdm8 (PR domain containing 8)
- Afdn (afadin, adherens junction formation factor)
- Acoxl (acyl-Coenzyme A oxidase-like)
- Pole2 (polymerase (DNA directed), epsilon 2 (p59 subunit))
- Luc7l (Luc7-like)
- Disp3 (dispatched RND transporter family member 3)
- Trh (thyrotropin releasing hormone)
- Trappc1 (trafficking protein particle complex 1)
- Kat8 (K(lysine) acetyltransferase 8)
- Chst2 (carbohydrate sulfotransferase 2)
- Mgst2 (microsomal glutathione S-transferase 2)
- Npas2 (neuronal PAS domain protein 2)
- Padi4 (peptidyl arginine deiminase, type IV)
- G2e3 (G2/M-phase specific E3 ubiquitin ligase)
- Timp4 (tissue inhibitor of metalloproteinase 4)
- Sox14 (SRY (sex determining region Y)-box 14)
- Gna15 (guanine nucleotide binding protein, alpha 15)
- Duox2 (dual oxidase 2)
- Lhcgr (luteinizing hormone/choriogonadotropin receptor)
- Clcnkb (chloride channel, voltage-sensitive Kb)
- Tmem145 (transmembrane protein 145)
- Mcl1 (myeloid cell leukemia sequence 1)
- Ache (acetylcholinesterase)
- Gnptab (N-acetylglucosamine-1-phosphate transferase, alpha and beta subunits)
- Hectd3 (HECT domain E3 ubiquitin protein ligase 3)
- Nucb1 (nucleobindin 1)
- Dlx3 (distal-less homeobox 3)
- Ubtf (upstream binding transcription factor, RNA polymerase I)
- Crlf2 (cytokine receptor-like factor 2)
- Vps13b (vacuolar protein sorting 13B)
- Sack1h (scaffolding CK1 anchoring protein H)
- Cand1 (cullin associated and neddylation disassociated 1)
- Tmem225 (transmembrane protein 225)
- Bbs1 (Bardet-Biedl syndrome 1)
- Slc9b1 (solute carrier family 9, subfamily B (NHA1, cation proton antiporter 1), member 1)
- Rac1 (Rac family small GTPase 1)
- Csnk2a2 (casein kinase 2, alpha prime polypeptide)
- Dync1li1 (dynein cytoplasmic 1 light intermediate chain 1)
- Cacna1i (calcium channel, voltage-dependent, alpha 1I subunit)
- Adamts1 (ADAM metallopeptidase with thrombospondin type 1 motif 1)
- Clasp1 (CLIP associating protein 1)
- Rpe (ribulose-5-phosphate-3-epimerase)
- Rnase11 (ribonuclease, RNase A family, 11 (non-active))
- Gapvd1 (GTPase activating protein and VPS9 domains 1)
- Drd3 (dopamine receptor D3)
- Ccdc124 (coiled-coil domain containing 124)
- Uggt1 (UDP-glucose glycoprotein glucosyltransferase 1)
- Cacna2d2 (calcium channel, voltage-dependent, alpha 2/delta subunit 2)
- Kcnn4 (potassium intermediate/small conductance calcium-activated channel, subfamily N, member 4)
- Ebf1 (early B cell factor 1)
- Irf3 (interferon regulatory factor 3)

Set: Small Heart (MP:0002188)
